Transcription factor: Dmrtb1 (DMRT-like family B with proline-rich C-terminal, 1)
Organism: Mus musculus
Source: TFLink, small- and large-scale evidence

Targets (1109):
1110004F10Rik 1700069L16Rik 1810024B03Rik 3300002I08Rik 4930519P11Rik 4930524J08Rik 4930558K02Rik 4933424G06Rik 9430015G10Rik 9430097D07Rik AA474408 Aars2 Abat Abca5 Abhd2 Abhd4 Abi1 Abi3 Abitram Acly Acot13 Acsbg2 Acsbg3 Acta2 Actl6a
Actr1b Acy1 Adam19 Adat3 Adgrl1 Adipor1 Adnp Adrm1 Aebp2 Agfg1 Agtpbp1 Ahcyl1 Ahcyl2 Aimp1 Ak2 Ak6 Akap1 Akt2 Ambra1 Anapc5 Ankhd1 Ankra2 Ankrd16 Ankrd17 Ankrd27
Ankrd40 Ankrd44 Ano7 Anp32e Aopep Ap2m1 Ap3d1 Appl2 Arf4 Arhgap18 Arhgap39 Arhgef2 Arid1a Arl2 Arl5a Arv1 Asb7 Ascc3 Ash1l Atad1 Atf2 Atf5 Atg5 Atg7 Atl3
Atp1b3 Atp5mc3 Atp6v1g2 Atp8b2 Atxn2 Atxn3 Atxn7l3 Auts2 Axdnd1 Axin2 B3galnt2 B4galt3 B4galt7 Bach2 Bahcc1 Banp Baz1b Bbs5 Bbs9 Bcl2l12 Bcl2l2 Bclaf3 Bcorl1 Bdp1 Bicd2
Bik Birc5 Bloc1s4 Blvrb Bmi1 Bms1 Bnip2 Bod1 Brca2 Brd10 Brd2 Brwd1 Btaf1 Btf3l4 Btrc Bud31 Cacna2d1 Cacnb3 Calcoco1 Calm1 Calm2 Calm3 Calr4 Camkmt Camta1
Capn2 Caprin2 Capza2 Capzb Card14 Casz1 Cblb Cbll1 Cbx4 Cbx5 Ccar1 Ccdc126 Ccdc146 Ccdc191 Ccdc50 Ccdc57 Ccdc80 Ccdc9 Ccdc92b Ccm2 Ccnc Ccnf Cct8 Cdan1 Cdc25a
Cdca3 Cdca5 Cdca8 Cdk12 Cdk17 Cdk2 Cdk20 Cdk5rap1 Cdk8 Cdkl2 Cdkn2d Cenpe Cep104 Cep120 Cep19 Cep57l1 Cep70 Cep97 Cfap36 Cggbp1 Champ1 Chchd1 Chd2 Chmp4b Chordc1
Cic Cish Ciz1 Ckap5 Cks2 Clint1 Cln5 Cln8 Clock Clpb Clptm1l Cnot10 Cntrob Cog4 Coil Col26a1 Cops2 Cops3 Cops4 Cops5 Cops7b Cops8 Coq2 Cox7a2 Coxfa4
Cpd Cpsf1 Crebzf Cspp1 Ctcf Ctdsp1 Ctnna1 Ctu1 Ctu2 Cux1 Cwc25 Cx3cl1 Cyb561d2 Cyp11a1 Cyth2 Cytip D5Ertd579e Dad1 Dao Dap3 Dbndd1 Dcaf10 Dcaf15 Dcaf7 Dcp1a
Dctn5 Dcun1d1 Ddc Ddost Ddx20 Ddx39b Ddx52 Dedd Def8 Degs1 Denr Det1 Dffb Dhx16 Dhx29 Dhx38 Dimt1 Diras1 Dis3l Dlat Dlgap4 Dlgap5 Dll3 Dmrt1 Dmrtb1
Dmwd Dnaaf19 Dnajc11 Dnajc13 Dnajc16 Dnajc2 Dnttip2 Dpep3 Dpf3 Dph1 Dpy19l4 Drc11l Drg2 Dtwd1 Dusp22 Dym Dync1h1 Eapp Ecd Ech1 Ecpas Eef1akmt2 Eef1akmt3 Eftud2 Egln1
Egr4 Eif2ak3 Eif2b1 Eif2b3 Eif2b4 Eif2s2 Eif4a2 Eif4e2 Eif4g3 Eif5 Elavl2 Elmo2 Eloc Elof1 Elovl2 Elp1 Elp2 Emc3 Emc7 Emg1 Entrep2 Epb41 Epc1 Epo Eppin
Erg Eri3 Erlin2 Ess2 Esyt2 Etnk2 Evi5l Exo1 Exoc2 Eya2 Ezr Faf2 Fam107b Fam149b Fam185a Fam20b Fam219b Fam227b Fam91a1 Fancd2 Fat1 Fbh1 Fbxl14 Fbxl18 Fbxo40
Fbxo42 Fbxo45 Fbxo48 Fbxo5 Fbxo6 Fbxw11 Fbxw7 Fdxacb1 Ffar2 Fis1 Flad1 Fmc1 Fmo1 Fnbp4 Foxa3 Foxm1 Fra10ac1 Frmd5 Frs3 Fryl Ftdc1 Fto Fubp3 Fuca2 Fundc2b
Fxr2 Fxyd3 Fyco1 Galk2 Gan Gapvd1 Gar1 Garin2 Gas2l3 Gatc Gbp10 Gbp8 Gbp9 Gde1 Gemin6 Get1 Gga2 Ggnbp2 Ginm1 Glis3 Glrx2 Gls Gm10309 Gm11175 Gm20390
Gm20521 Gm20715 Gm5447 Gm9958 Gnai1 Gnaz Gnb2 Gngt2 Gnl3 Golga3 Golm2 Gosr1 Got1 Gpatch8 Gpcpd1 Gpr157 Grep1 Grwd1 Gstcd Gtf2h3 Gtf2h5 Gtf3c3 Gtpbp1 Gtpbp10 Gtpbp2
Gucd1 Guf1 H1f0 H2-DMb1 H2ac11 H2ac13 H2ac22 H2ac23 H2ac4 H2ac6 H2ac7 H2ac8 H3-3a H3c1 H3c2 H4c1 Hacd2 Haspin Haus6 Hcrtr2 Hdac5 Hdgf Helq Hemk1 Hexim2
Hinfp Hint2 Hist1h2ap Hjurp Hk2 Hmbox1 Hmgcs1 Hnrnpa0 Hnrnpa1 Hnrnpd Hnrnpk Hnrnpl Hnrnpr Hspa8 Hus1 Ice1 Ifih1 Ifrd2 Ift38 Ift52 Iftap Igf2bp2 Igf2r Il4i1 Il6st
Ing5 Ino80b Ints12 Ints2 Ints6 Ints9 Itga6 Itgb2 Itgb4 Itgb8 Ivd Jarid2 Jmy Kansl1l Kansl3 Kat6a Kat6b Katnal1 Kbtbd2 Kbtbd7 Kbtbd8 Kcnc4 Kctd15 Kctd21 Kdm3b
Kdm8 Khsrp Kif1a Kif1b Kif22 Kif2c Klf13 Klhdc10 Klhdc2 Kmt2a Kmt2d Kmt5a Kpna4 Kras Krr1 Krt75 Ktn1 Kxd1 Lamtor2 Larp1b Lasp1 Lats2 Lclat1 Lgals7 Lgr4
Lhx4 Lias Limk2 Lin9 Lmf2 Lmod1 Lonp1 Lpcat1 Lpcat3 Lpo Lrba Lrch4 Lsm12 Lsm6 Luzp1 Lzic Mad1l1 Maf1 Magea10 Magoh Malsu1 Man1b1 Man2c1 Map1s Map2k3
Map2k6 Mapk7 Mapk9 Mapkbp1 Maskbp3 Mbd3 Mbip Mcee Mcm9 Mdn1 Med27 Med6 Mei1 Meis2 Mest Mettl1 Mettl26 Mettl9 Mex3a Mff Mgat1 Mib2 Midn Mkln1 Mkrn2
Mllt1 Mllt10 Mlxip Mnat1 Mnt Mob4 Mon1b Morf4l1 Mphosph10 Mplkip Mpnd Mrpl1 Mrpl12 Mrpl2 Mrpl3 Mrpl39 Mrpl45 Mrpl48 Mrpl50 Mrpl58 Mrps18c Mrps27 Mrps5 Msantd2 Msl1
Msl2 Mtf2 Mtg1 Mtmr4 Mtrex Mxd3 Mxra7 Myl4 Myl9 Mymk Myom3 Myrf Myzap Naa20 Naa35 Nab2 Naf1 Nans Nav2 Ncaph2 Nck1 Nckap1 Ndel1 Ndufab1 Ndufaf1
Ndufs7 Ndufs8 Necab1 Nek9 Nfat5 Nfatc2ip Nfe2l1 Nfkbia Nfx1 Nfyb Ngly1 Nherf1 Nhlrc3 Niban3 Nif3l1 Nipsnap2 Nkd2 Nlk Nme1 Nmnat1 Nmnat3 Nop16 Nop56 Nos1ap Npc1
Npepps Nprl2 Nr3c2 Nrarp Nras Nrp2 Nsd3 Nsfl1c Nsl1 Nubpl Nudc Nudt13 Nuf2 Nup153 Nup42 Nup93 Oaz2 Obi1 Odc1 Odf2l Onecut1 Opa1 Orai3 Osbpl1a Otud5
Oxsm P2rx7 Pabir1 Pabpn1 Pacs2 Pagr1b Palb2 Pan2 Parl Parp12 Paxbp1 Pcbp1 Pcm1 Pcyt1a Pdap1 Pdlim5 Pds5a Pecr Per2 Pex1 Pex3 Pfn1 Phax Phb1 Phb2
Phf13 Phf14 Phf21a Phf3 Phip Pi4kb Pigc Pigu Pim3 Pithd1 Pkn2 Pknox1 Plekhg5 Plxna1 Plxna3 Plxnb2 Pmepa1 Pnrc1 Pold3 Polg Polr1h Polr1has Polr2e Polr2m Pou6f1
Ppid Ppig Ppil3 Ppil4 Ppp1cc Ppp1r12b Ppp1r37 Ppp2r5b Ppp4r1 Ppp6c Pprc1 Pramel6 Prcc Prdm9 Prepl Prkab1 Prkacb Prkag1 Prmt6 Proser1 Prpf19 Prpf4b Prph2 Prr13 Prrx2
Prss48 Psma3 Psmb2 Psmb5 Psmc2 Psmc4 Psmf1 Psmg1 Psph Ptcd2 Ptgfr Ptma Ptpn11 Ptpn9 Pum2 Pwwp2a Pygo2 Qtrt2 Rab11b Rab21 Rab29 Rab2a Rab33b Rab5b Rab5c
Rab5if Rabac1 Rabggta Rac1 Rad17 Rad54l2 Ralgps1 Ran Rap2a Rars1 Rasal2 Rbm10 Rbm22 Rbm27 Rbm39 Rbm45 Rbm47 Rbm48 Rbm8a Rbpj Rc3h2 Rcc2 Rce1 Rchy1 Rdm1
Reps1 Rev1 Rev3l Rexo4 Rfesd Rfwd3 Rgs9bp Rgsl1 Rhbdd2 Rhbdd3 Rhno1 Ric1 Rictor Rif1 Rlf Rnf10 Rnf113a2 Rnf139 Rnf146 Rnf149 Rnf166 Rnf167 Rnf38 Rnf6 Rnf7
Rora Rpgrip1 Rpgrip1l Rpl11 Rpl13a Rpl18 Rpl23 Rpl36 Rpl36a Rpl9 Rplp0 Rps6kb2 Rps7 Rptor Rpusd4 Rsad1 Rtcb Rufy2 Ruvbl2 Rwdd3 S100z Sar1b Sass6 Satb1 Sav1
Saxo4 Scamp4 Sccpdh Scgn Sco2 Sdhaf3 Sec24b Secisbp2 Selenok Selplg Senp1 Septin7 Serac1 Serhl Sesn2 Setx Sf3b3 Sfr1 Sgce Sgk3 Sh3rf3 Sharpin Shb Shc1 Shroom4
Siah2 Sik3 Sir2l1 Skic8 Skida1 Slc10a6 Slc13a3 Slc13a4 Slc1a5 Slc25a11 Slc25a22 Slc25a25 Slc25a53 Slc33a1 Slc35a3 Slc35b4 Slc35e3 Slc35e4 Slc39a3 Slc39a6 Slc3a2 Slc44a1 Slc4a1ap Slc4a3 Slc9a1
Slc9a9 Slco2b1 Smap2 Smg9 Smpd3 Smu1 Snrnp200 Snrnp27 Snrpd1 Snrpd3 Snx12 Snx17 Snx27 Snx3 Snx7 Sobp Sohlh2 Sorcs2 Sp1 Sp2 Spc24 Spdl1 Sphk2 Sppl3 Sptan1
Srcap Srf Srgap3 Srp19 Srpk2 Srrd Srrm2 Srrt Ssbp2 Ssbp3 Sspn Ssr2 Stard3 Stat3 Stau1 Stk11 Ston1 Stradb Stt3a Stx16 Sugct Supt7l Supv3l1 Susd6 Sycp1
Sympk Syncrip Syne2 Syp Syt2 Taco1 Taf5l Taf9 Tanc1 Tango6 Tardbp Tatdn3 Tbck Tbkbp1 Tbp Tcerg1 Tcf24 Tcf4 Tcim Tdp2 Terf1 Tex13c2 Tex2 Tgm2 Thap11
Thg1l Thra Timm10 Tle3 Tle4 Tm2d3 Tma7 Tmbim4 Tmbim6 Tmed9 Tmem101 Tmem147 Tmem156 Tmem169 Tmem230 Tmem231 Tmem94 Tmod1 Tmprss5 Tnfaip6 Tnrc18 Tns1 Tomm6 Tomm7 Tpk1
Tra2a Trak2 Tram1 Trap1 Trappc1 Trappc13 Trdmt1 Triap1 Trim23 Trim37 Trim67 Trmt10c Trp53rka Trp53rkb Trpc4ap Trpm8 Trrap Tsc1 Tsen15 Tsn Tspan12 Tspan9 Tstd2 Ttc13 Ttc27
Ttc32 Ttc4 Ttf1 Ttll4 Tubb5 Tubgcp6 Tut1 Twf1 Txnl4b Txnrd1 Tyw2 Ubac2 Ubb Ube2b Ube2d2a Ube2e3 Ube2i Ube2j2 Ube2k Ube2v1 Ube4a Ubqln4 Ubr4 Ugcg Unc5b
Unc79 Unk Uqcc4 Urb2 Urgcp Ush1c Usp10 Usp16 Usp30 Usp35 Usp4 Usp5 Usp53 Utp15 Utp3 Vamp4 Vangl2 Vasp Vcpip1 Vezf1 Vgf Vps13b Vps25 Vps51 Vrk1
Wasf2 Washc4 Wbp4 Wdr36 Wdr53 Wdr6 Wdr70 Wipf2 Wiz Wnk1 Xpo4 Xpr1 Xylt2 Yap1 Yeats2 Yes1 Yipf2 Ywhaz Yy1 Zbed6 Zbtb11 Zbtb35 Zbtb40 Zc3h3 Zc3hc1
Zcchc14 Zcchc8 Zdhhc4 Zer1 Zfp106 Zfp113 Zfp143 Zfp189 Zfp207 Zfp236 Zfp260 Zfp280d Zfp316 Zfp354c Zfp367 Zfp383 Zfp384 Zfp395 Zfp422 Zfp442 Zfp523 Zfp560 Zfp606 Zfp609 Zfp622
Zfp623 Zfp637 Zfp809 Zfp865 Zfp951 Zfpl1 Zmynd11 Zng1 Zscan2
